GOBP_SERTOLI_CELL_DIFFERENTIATION
Homo sapiens, MSigDB 2026.2.Hs, GO biological process

Sertoli cell differentiation

Exact source: GO:0060008

Members (12):
- NTRK1 (neurotrophic receptor tyrosine kinase 1)
- FLNA (filamin A)
- FER (FER tyrosine kinase)
- DMRT1 (doublesex and mab-3 related transcription factor 1)
- RARA (retinoic acid receptor alpha)
- RAB13 (RAB13, member RAS oncogene family)
- TCF21 (transcription factor 21)
- SCX (scleraxis bHLH transcription factor)
- SOX8 (SRY-box transcription factor 8)
- NR5A2 (nuclear receptor subfamily 5 group A member 2)
- GATA1 (GATA binding protein 1)
- SOX9 (SRY-box transcription factor 9)
